microRNA set: NONHSAG038048
Species: Homo sapiens
Database: miEAA, NPInter precursor

microRNAs (1):
hsa-mir-194-2
